# positive regulation of defense response to virus by host (GO:0002230)

Organism: Mus musculus
Source: miEAA, GO Annotations indirect mature

microRNAs (110):
mmu-let-7b-5p, mmu-miR-10a-5p, mmu-miR-10b-5p, mmu-miR-1187, mmu-miR-1195, mmu-miR-1198-5p, mmu-miR-1199-5p, mmu-miR-124-3p, mmu-miR-125a-5p, mmu-miR-125b-5p, mmu-miR-1264-3p, mmu-miR-126a-5p, mmu-miR-129-5p, mmu-miR-146a-5p, mmu-miR-149-5p, mmu-miR-1927, mmu-miR-1930-5p, mmu-miR-1931, mmu-miR-1933-3p, mmu-miR-1946a, mmu-miR-1955-5p, mmu-miR-19b-3p, mmu-miR-1b-5p, mmu-miR-23a-3p, mmu-miR-24-3p,
mmu-miR-26a-5p, mmu-miR-27a-5p, mmu-miR-297a-5p, mmu-miR-297b-3p, mmu-miR-297b-5p, mmu-miR-297c-5p, mmu-miR-298-5p, mmu-miR-3058-5p, mmu-miR-3065-5p, mmu-miR-3071-5p, mmu-miR-3082-3p, mmu-miR-3082-5p, mmu-miR-3087-3p, mmu-miR-3089-5p, mmu-miR-3097-3p, mmu-miR-30a-5p, mmu-miR-30b-5p, mmu-miR-30c-5p, mmu-miR-30d-5p, mmu-miR-30e-5p, mmu-miR-3102-3p, mmu-miR-3110-3p, mmu-miR-328-3p, mmu-miR-329-3p, mmu-miR-331-3p,
mmu-miR-339-5p, mmu-miR-3470b, mmu-miR-34b-5p, mmu-miR-351-5p, mmu-miR-3572-3p, mmu-miR-362-3p, mmu-miR-362-5p, mmu-miR-377-3p, mmu-miR-378a-3p, mmu-miR-384-5p, mmu-miR-425-5p, mmu-miR-434-3p, mmu-miR-466a-3p, mmu-miR-466a-5p, mmu-miR-466d-3p, mmu-miR-466d-5p, mmu-miR-466e-3p, mmu-miR-466e-5p, mmu-miR-466f-3p, mmu-miR-466i-3p, mmu-miR-466i-5p, mmu-miR-466k, mmu-miR-466l-5p, mmu-miR-466m-3p, mmu-miR-466n-3p,
mmu-miR-466o-3p, mmu-miR-466p-5p, mmu-miR-466q, mmu-miR-467f, mmu-miR-467g, mmu-miR-486a-5p, mmu-miR-486b-5p, mmu-miR-500-3p, mmu-miR-501-3p, mmu-miR-509-5p, mmu-miR-5101, mmu-miR-511-3p, mmu-miR-5113, mmu-miR-5119, mmu-miR-5125, mmu-miR-541-5p, mmu-miR-546, mmu-miR-665-3p, mmu-miR-669b-5p, mmu-miR-669c-3p, mmu-miR-669f-3p, mmu-miR-669m-3p, mmu-miR-675-3p, mmu-miR-677-5p, mmu-miR-6999-5p,
mmu-miR-7033-5p, mmu-miR-7054-5p, mmu-miR-706, mmu-miR-709, mmu-miR-717, mmu-miR-7222-3p, mmu-miR-758-3p, mmu-miR-804, mmu-miR-875-5p, mmu-miR-876-5p
